Organism: Homo sapiens
Source: Harmonizome dataset MiRTarBase microRNA Targets
Set type: microRNA
Association: target gene-microRNA associations from low-throughput or high-throughput microRNA targeting studies
Measurement: association by data aggregation

Genes (83):
- RPL27A (ribosomal protein L27a)
- ABL1 (ABL proto-oncogene 1, non-receptor tyrosine kinase)
- NGRN (neugrin, neurite outgrowth associated)
- EPB41 (erythrocyte membrane protein band 4.1)
- HNRNPC (heterogeneous nuclear ribonucleoprotein C)
- INO80D (INO80 complex subunit D)
- NOP2 (NOP2 nucleolar protein)
- METTL2A (methyltransferase 2A, tRNA N3-cytidine)
- GART (phosphoribosylglycinamide formyltransferase, phosphoribosylglycinamide synthetase, phosphoribosylaminoimidazole synthetase)
- PWP2 (PWP2 small subunit processome component)
- PSAT1 (phosphoserine aminotransferase 1)
- GEMIN4 (gem nuclear organelle associated protein 4)
- FIBP (FGF1 intracellular binding protein)
- EXOSC1 (exosome component 1)
- EEF2 (eukaryotic translation elongation factor 2)
- CAVIN1 (caveolae associated protein 1)
- RALGAPB (Ral GTPase activating protein non-catalytic subunit beta)
- FIGN (fidgetin, microtubule severing factor)
- TMEM98 (transmembrane protein 98)
- IDS (iduronate 2-sulfatase)
- ACTG1 (actin gamma 1)
- VAPB (VAMP associated protein B and C)
- BMP7 (bone morphogenetic protein 7)
- CRB2 (crumbs cell polarity complex component 2)
- KCTD15 (potassium channel tetramerization domain containing 15)
- NAPG (NSF attachment protein gamma)
- TUT1 (terminal uridylyl transferase 1, U6 snRNA-specific)
- TOMM70 (translocase of outer mitochondrial membrane 70)
- NABP2 (nucleic acid binding protein 2)
- CBX1 (chromobox 1)
- RRM2 (ribonucleotide reductase regulatory subunit M2)
- TCP1 (t-complex 1)
- VPS35 (VPS35 retromer complex component)
- EEF1A2 (eukaryotic translation elongation factor 1 alpha 2)
- ISOC2 (isochorismatase domain containing 2)
- JUN (Jun proto-oncogene, AP-1 transcription factor subunit)
- CXADR (CXADR cell adhesion molecule)
- ZC3H12C (zinc finger CCCH-type containing 12C)
- FAM3C (FAM3 metabolism regulating signaling molecule C)
- KPNA2 (karyopherin subunit alpha 2)
- PA2G4 (proliferation-associated 2G4)
- CCDC6 (coiled-coil domain containing 6)
- SF3B3 (splicing factor 3b subunit 3)
- PPIE (peptidylprolyl isomerase E)
- CANX (calnexin)
- CCND2 (cyclin D2)
- TRAP1 (TNF receptor associated protein 1)
- SLC6A12 (solute carrier family 6 member 12)
- SLC30A9 (solute carrier family 30 member 9)
- PRKCSH (PRKCSH beta subunit of glucosidase II)
- ZNF766 (zinc finger protein 766)
- XPOT (exportin for tRNA)
- ATXN7 (ataxin 7)
- TRMT61A (tRNA methyltransferase 61A)
- APTX (aprataxin)
- SF3B2 (splicing factor 3b subunit 2)
- TNS3 (tensin 3)
- RFX3 (regulatory factor X3)
- RPS3A (ribosomal protein S3A)
- RPS9 (ribosomal protein S9)
- DNMT1 (DNA methyltransferase 1)
- FN3KRP (fructosamine 3 kinase related protein)
- STRN (striatin)
- GTF2H2C (GTF2H2 family member C)
- HARS1 (histidyl-tRNA synthetase 1)
- FOSL2 (FOS like 2, AP-1 transcription factor subunit)
- RPL26 (ribosomal protein L26)
- ZFC3H1 (zinc finger C3H1-type containing)
- GJA1 (gap junction protein alpha 1)
- TRERF1 (transcriptional regulating factor 1)
- PRKCE (protein kinase C epsilon)
- TCF3 (transcription factor 3)
- IDH3B (isocitrate dehydrogenase (NAD(+)) 3 non-catalytic subunit beta)
- ATF4 (activating transcription factor 4)
- ZSCAN29 (zinc finger and SCAN domain containing 29)
- NCAN (neurocan)
- SOD2 (superoxide dismutase 2)
- TACC1 (transforming acidic coiled-coil containing protein 1)
- GOT2 (glutamic-oxaloacetic transaminase 2)
- RPL15 (ribosomal protein L15)
- BPTF (bromodomain PHD finger transcription factor)
- ARIH2 (ariadne RBR E3 ubiquitin protein ligase 2)
- ZNF430 (zinc finger protein 430)

Set: hsa-miR-342-3p
Link: http://mirtarbase.mbc.nctu.edu.tw/php/detail.php?mirtid=MIRT005881
